# amine sulfotransferase activity

Organism: Homo sapiens
Source: Gene Ontology annotations
Aspect: molecular function
Evidence codes: IDA direct assay

Catalysis of the reaction: 3'-phosphoadenosine 5'-phosphosulfate + an amine = adenosine 3',5'-bisphosphate + a sulfamate.

Genes annotated directly (1):
- SULT1A3 (sulfotransferase family 1A member 3): enables, IDA (has input dopamine) PMID:23207770

Identifier: GO:0047685
Synonyms: amine sulphotransferase activity; arylamine sulfotransferase activity
Parent terms: is a sulfotransferase activity
